Organism: Homo sapiens
Source: Enrichr library Jensen COMPARTMENTS
Set type: proteins located in a subcellular compartment
Resource: http://compartments.jensenlab.org/

Genes (10):
EGF, EGFL6, GDNF, ITGA8, NPNT, RHOA, SPP1, TGFB3, TNC, VTN

Gene list: Integrin alpha8-beta1 complex
